Gallbladder anomaly congenital
Homo sapiens, DisGeNET, all sources

UMLS: C0266249
Class: Congenital Abnormality

Score 0.1 to 0.3 (8):
DHCR7, FUCA1, HOXD13, LETM1, PLG, STK11, NSD2, NELFA
